Organism: Homo sapiens
Source: DisGeNET, curated associations
Class: Congenital Abnormality

Associated genes (4):
- ACTG1 (actin gamma 1): score 0.40; GENOMICS_ENGLAND; 1 papers
- FRAS1 (Fraser extracellular matrix complex subunit 1): score 0.31; CTD; 1 papers
- PTCH2 (patched 2): score 0.30; ORPHANET; 1 papers
- SPECC1L (sperm antigen with calponin homology and coiled-coil domains 1 like): score 0.30; ORPHANET; 1 papers

Disease: Macrostomia
UMLS: C0024433
